Disease: Juvenile Absence Epilepsy
Species: Homo sapiens
Database: DisGeNET, curated associations
UMLS: C4317339
Class: Disease or Syndrome

Associated genes (7):
- GABRB3 (gamma-aminobutyric acid type A receptor subunit beta3): score 0.31; CTD; 1 papers
- KCNK9 (potassium two pore domain channel subfamily K member 9): score 0.31; CTD; 1 papers
- EFHC1 (EF-hand domain containing 1): score 0.31; CTD; 0 papers
- CACNA1A (calcium voltage-gated channel subunit alpha1 A): score 0.30; CTD; 1 papers
- JRK (Jrk helix-turn-helix protein): score 0.30; CTD; 1 papers
- CACNA1H (calcium voltage-gated channel subunit alpha1 H): score 0.30; CTD; 0 papers
- CACNA2D2 (calcium voltage-gated channel auxiliary subunit alpha2delta 2): score 0.30; CTD; 1 papers
